DYRK1A (dual specificity tyrosine phosphorylation regulated kinase 1A)
Homo sapiens, KEA3, Cheng.PPI library

Content: binding partners compiled by Cheng and colleagues

Interacting proteins (11):
CCNL2, CREB1, FOXO1, GLI1, PHYHIP, SF3B1, SFN, SIRT1, YWHAB, YWHAE, YWHAG
